ZNF488 (zinc finger protein 488)
Homo sapiens, ChEA3 tissue library, other lower GI

Content: genes co-expressed with the factor in samples of this tissue

Co-expressed genes (300):
DQX1, CEACAM18, CAPN13, NHERF4, TMEM253, CPNE6, SFRP5, SLC51B, CYP4F12, PEPD, AL135787.1, TM6SF2, SLC13A2, IGSF23, AKR1C3, FBP1, CIMAP2, ZBTB7B, CKMT1B, CTD-2085J24.5, RAPGEFL1, SLC28A1, CYP2D6, CBR1, SLC46A1,
AKR7L, CDC42BPG, ABCG8, NGEF, SLC5A9, TM4SF5, TIGD3, TKFC, EPS8L3, CMBL, SLC2A5, CASP16P, NR1I2, SIGLEC12, EVPLL, AKR1B10, SLC5A11, FAM3B, KRT72, HEBP1, CLDN15, ADI1, KRT2, EXOC3L4, IL17RE,
GPRIN2, DGKA, OSBPL7, HAPLN4, PDX1, TMEM25, TMEM82, SGK2, CREB3L3, AKR7A3, FABP1, SCAMP5, SMPD3, TREHP1, CES2, APOBEC1, TMEM132E, BEGAIN, ACTG1P22, PCK2, RP11-644F5.15, CDHR2, TMEM150B, RETSAT, PRAP1,
SHMT1, PRKCD, AC027612.4, CKMT1A, NAT8B, PTK6, SPACA4, SMIM24, OTOP3, PFKFB4, CHST5, PTGR1, GDPD2, KCNK5, DHRS11, CIDEB, NPC1L1, ABCG5, SLC25A20, CIDEC, RBP3, ELL3, PTPRH, MYO1A, CHAD,
CDKN2B, CTSE, DGAT2L7P, RAB17, CES3, P2RY2, ACSS2, HACL1, MAB21L4, SERPINA12, LTK, CCDC63, MIGA2, ERICH4, DGAT1, UNC93B7, OMP, GPT, SEPHS2, KHK, KRT20, SSUH2, GGN, PCK1, AQP7,
TRIM3, PPP1R14D, TRIM10, AC098614.1, GATA4, HECTD3, INPP5J, DHDH, VILL, ZFYVE28, CCL15, SLC2A7, MS4A10, ACOX2, ARHGEF16, TM4SF4, CHN2, ALS2CL, ESRRA, NAT2, OSGIN1, RP11-77K12.7, C11orf86, FUT6, ADA,
EPB41L4B, LMTK1, DGKQ, CYP2C9, CASP7, KRT74, ADH6, PRR15L, ASPDH, SLC1A7, SLC16A5, CRYBG2, MOGAT2, PNLIPRP2, KIFC3, SLC5A4, TRPV6, TUBAL3, TRAF4, MGAT4B, GBA3, ACY3, C1orf115, GALNT6, TTC7A,
SULT4A1, GSDMB, ACADS, MLXIPL, HTATIP2, Z69890.1, CHP2, GRAMD1B, MYO15B, TMEM74B, CAMK2G, SLC5A1, AC004754.3, TRIM15, ACY1, CARD10, SLC25A5, NAGS, VSIG10, TMEM54, PLCB3, KCNK10, OIT3, GEMIN8P4, GRAMD4,
ZG16, CTB-60B18.6, TSPO2, GPRIN1, VDR, SLC6A19, LPIN2, PPP1R16A, BAIAP2L2, GATM, MMP28, MYRFL, SLC39A4, PARP12, BRME1, PHGR1, HIP1R, ANKRD9, CYP2C18, REEP6, CARMIL3, MICALL2, GUCA2B, YBX2, TLDC2,
AC098828.3, CRYL1, TPRN, PRKCZ, ENTPD8, RP11-47A17.2, RASL11A, AOC1, RPS6KA1, RNPEP, SDHB, TESK2, SLC25A1P1, DDC, EPB41L3, FMO5, SLAMF6P1, EPS8L2, ATG4D, IYD, RP11-43P8.2, FADS6, SOWAHB, ACAA2, VIPR1,
C1QTNF12, AC132008.1, IFNLR1, SCARB1, MYO5B, SACK1E, NEU4, TRIM40, ACO2, TRIM36, GNG13, ABTB2, ANO9, SLC52A1, RP11-293B20.2, DENND1C, MTFR1L, GUCD1, PDXP, CYP2J2, SLC36A1, PRAG1, HCN4, CGN, USH1G,
AC255093.1, SUCLG1, BAK1, C2CD2L, PLA2G12B, CYP27A1, DEPDC7, PLEKHA7, KLC4, SDCBP2, CDK18, SLC25A4, CBLC, MTARC2, MROH6, NEURL3, TMEM171, RP11-666O2.5, CDRT15L2, RXFP4, ATP5MC3, NLRP6, ITPKA, C1orf226, GPR35
